Organism: Homo sapiens
Source: Probes & Drugs

Targets (6):
- CYP1A2 (cytochrome P450 family 1 subfamily A member 2): biochemical pActivity 5.3
- CYP2C19 (cytochrome P450 family 2 subfamily C member 19): biochemical pActivity 5.4
- CYP3A4 (cytochrome P450 family 3 subfamily A member 4): biochemical pActivity 5.35
- IMPA1 (inositol monophosphatase 1): biochemical pActivity 4.6
- NPC1 (NPC intracellular cholesterol transporter 1): biochemical pActivity 5.5
- RAB9A (RAB9A, member RAS oncogene family): biochemical pActivity 5.55

Compound: PD232298
